Organism: Homo sapiens
Source: ChEA3 tissue library, ovary
Content: genes co-expressed with the factor in samples of this tissue

Co-expressed genes (300):
OR7E108P, RYKP1, OR7E10P, RP11-452D12.1, AC004870.5, PAWRP1, OR2V2, IGHV1OR21-1, RP11-372K20.1, FAM151B, RHOXF1, IGHVII-26-2, CH17-212P11.8, RP11-178L8.4, ZNF837, PAX5, ALOX15P2, STK32A, TMCC1, NTRK1, AL590762.11, CCDC60, RP11-812E19.12, RP11-759A9.2, TNRC18P3,
PRRT2, PTMAP1, AC006539.3, CMB9-22P13.1, SIDT1, IGKV3OR2-268, IGHV7-27, EEF1B2P5, RP11-16P20.2, SMIM11B, RP11-220H4.2, HMGB3P30, MED10, AC254560.1, RP11-127H13.1, HECTD3, NOP14, ARAP3, RTL8B, NCF1, SDHAP3, MUC20, CSNK1A1P1, CWC15, DEDD,
MRPS31P4, PLEKHH3, B9D2, CLCN4, OR52M2P, FHAD1, RPEP2, PHF23, EMC7, AC118758.1, AQP10, NGDN, CAMK1G, ISL1, SRP19, ISG20L2, RP11-762I7.5, KCNMB1, TOX4, SNRPA1, UBE2V1, OR7G3, CDC26, NOS2, ROGDI,
C22orf23, PDCL3, MARS1, EEF1B2P1, PLAUR, HSPE1-MOB4, RP11-500M8.7, TMEM60, RHBDL2, RAP2B, EEF1AKMT1, SRP14, LSM12, PCDHGC4, TMEM242, DUSP8P5, NENFP2, CIDECP1, IGLC6, DPF2, H3-3B, MTPAP, ZNF165, USP17L23, NRBF2,
MAPK1IP1L, GEMIN7, PBDC1, RP11-1035H13.3, IQCK, RP1-317E23.6, LSM6, ING3, PCDHA11, RP11-80H18.3, NOP16, PSME2P2, DUSP14, MED27, TRIP4, SFT2D1, SBDSP1, KDM8, NDUFV2P1, RP11-288E14.2, METTL18, DGUOK, RP11-274M17.2, DPH2, RP11-234B24.6,
PPIL4, TFB1M, DPAGT1, POLR1C, BLOC1S3, PDRG1, S100A11, EEF1GP3, MRM2, FDFT1, CWC25, RPP40, PSMB5, RPL36AL, SH3BGRL3, EXOSC8, NOP10, RBM8A, DYNLT1, USP2, RP11-38C17.1, DDX47, TMEM208, GPAA1P2, AK6,
SLC31A2, RP11-49K24.6, B3GNT7, TPPP3, PMS2P7, MRPL14, CHP1, TPSAB1, RNASEH1, EIF1, AGAP14P, RP11-505K1.1, RTN4IP1, GPRIN2, RPF2, PAK1IP1, IGKV3-7, PTMA, NDUFAF4, TBC1D22B, IL1RAPL1, COPS6, SELENOK, COA3, HUS1,
RP11-886H22.1, SMYD5, SLC35F6, PMAIP1, MRPL39, LDHAP4, DCP1A, HMGN2P4, RAP1BP2, AP000705.6, KLHL31, UCHL3, SAP30BP, TOB1, DHRS7, POMP, LTV1, DAD1, COQ10B, OCIAD2, RP11-16E23.4, PTRH2, EIF1B, WTAP, MRPL22,
RPL17-C18orf32, RBX1, RP11-1094M14.8, IGHV3-13, UBE2L3, SPCS2, SNRPEP2, GNL2, DPY30, TPRKB, TIMM17A, RP11-777J24.1, RAMAC, PRPF38A, GNG5, NDUFC1, PIK3C3, NBDY, RP11-443F16.1, LSM3, CCL20, ZNF334, RP11-288G3.3, SYNJ2BP-COX16, RPP21,
RPL21P33, BEST4, DAMA-236L13.20, PSMB1, MAD2L1BP, PPP1R7, CYSTM1, EIF3LP1, RP11-544M22.13, SMIM22, DAXX, PPIAP2, CLDND1, ISG20, SNW1, BCCIP, RABIF, RP11-96C23.11, EVI5, ABRACL, TECR, SLC25A5P1, MTIF3, CFAP20, CH17-270A2.2,
CTC-260F20.3, UBE2B, SMNDC1, CD58, SLC25A5, RP11-64K7.1, RP11-115A15.2, SKP1, IL1RN, DEF8, ABCA11P, ZNF414, SPAG16, AC079753.4, KATNA1, PMS2P1, LCMT1, UBE2E2, HNRNPA1P7, TPI1, PSMB2, ST13P6, RNASEK-C17orf49, AP003068.18, RPS27P15,
NKX3-1, TXN, CCDC167, RP11-274E7.2, ATP6V1F, KLF10, METTL1, OSER1, UTP11, DUSP12, CDK7, RNF216P1, PIN4, RPL21P7, IGLV2-28, RAET1L, MEA1, EFNA5, PDZD11, SNRPC, MICOS10, NDUFA12, XXBAC-BPG248L24.12, PROS2P, RTCB

Transcription factor: TBP (TATA-box binding protein)
